PMC4163377 F1
Homo sapiens, Enrichr library PFOCR Pathways 2023

Study: PMC4163377
Set type: genes read from a pathway figure of a published paper
Resource: https://pfocr.wikipathways.org/

Genes (12):
BCL2, BRAF, BRCA2, CDK4, CDK6, EGFR, KRAS, MDM2, MTOR, MYC, RAD51, SMAD4
